# endosome membrane

Organism: Homo sapiens
Source: Harmonizome dataset COMPARTMENTS Text-mining Protein Localization Evidence Scores
Set type: cellular component
Association: protein-cellular component associations from automated text-mining of biomedical literature
Measurement: association by text-mining

The lipid bilayer surrounding an endosome. (Gene Ontology, GO_0010008)

Genes (355):
VPS4A, CHMP4A, TSG101, CHMP4B, CHMP6, CHMP3, VPS28, VPS36, CHMP2B, CHMP5, VPS25, CHMP2A, VPS4B, VTA1, CHMP1A, HGS, SNF8, EEA1, CHMP4C, VPS37A, VPS37C, STAM, NEDD4, STAMBP, VPS37B,
VPS29, VPS35, TF, LAMTOR4, DNAH8, UBAP1, TFRC, RABEP1, EGFR, TICAM1, MITD1, CAPN7, PIK3C3, SNX2, CEP55, CHMP7, SNX1, AHRR, ARF6, PHF20, STAM2, PTPN23, WWP1, USE1, LAMTOR5,
EFNA5, SPAST, RABEP2, ARF1, STARD3NL, SERPINE2, ANXA7, USP8, LAMP1, NPC1, ACAP1, VPS26B, NEDD4L, MRAS, ACAP2, EPS15, SLC11A2, BROX, SNX16, MTOR, LAMTOR2, APLF, IFITM3, CC2D1B, TSPAN9,
RAB15, RNF13, AP5Z1, VAMP3, WASHC5, LMTK2, B3GNT3, ANXA2, ANKFY1, SCAMP3, DENND1A, S100A10, TLR3, ARL13A, HAS1, APPL1, AP4S1, REPS2, CBL, TOM1, NSF, ALS2, EHD1, ARRDC4, FGD6,
PLPP6, ERVW-1, CYP2U1, RRAGC, ATP6V1G1, IGF2R, APPL2, CC2D1A, GLA, RNF126, VPS26A, LRSAM1, AP1AR, TBC1D14, STX7, ARRDC1, RAB11FIP4, FURIN, WASHC1, RAB11FIP1, PLEKHB2, VTI1B, LAMTOR3, ALS2CL, CD81,
RHEB, SNX12, SNAP29, PLEKHF2, F11R, ATP12A, ATP4A, VPS45, STX4, RILP, NPC2, DDHD2, TGOLN2, STX8, NOTCH1, AP4M1, VPS16, AP4B1, SGK3, RAB25, SNX27, NDFIP2, MGAT4A, RAB34, TBC1D5,
M6PR, LAMTOR1, AP1G2, TOLLIP, IFITM2, RHPN2, STX12, ISG15, CLEC16A, SNAP23, OCIAD1, FUT3, SLC11A1, OSBP, YKT6, HSP90AA1, PLEK, MTMR4, LDLR, STX6, PTDSS2, ZFYVE16, RAB35, SNX31, VAMP8,
INPP4B, MGRN1, CPLX2, SLC15A3, WASH7P, WASH6P, CDKN2A, DDHD1, FUZ, PRKN, VPS8, SH3GL2, TMEM106B, RIGI, MCOLN1, PXK, PIKFYVE, ARF3, IRF3, WDR83, SNX15, SLC9B2, SNX8, TOM1L2, AGAP3,
VAMP2, CTSD, CYTH1, TRAPPC10, RUFY1, MRC1, IRGM, VPS41, SBF2, STARD3, MNT, RAB5A, FIGN, RNF115, PI3, ATP11A, ELL, MIB2, TLR9, NDFIP1, HLA-B, ZC3H12D, STEAP3, IFITM1, ANGPTL7,
RNF11, ANXA8, COPE, SEC14L2, RTN2, ANKRD27, MFSD8, NSG1, ZFYVE26, RRAGB, NIPA1, SNX3, KIF16B, FA2H, TOM1L1, GJC2, KATNA1, CD4, F8A2, F8A1, VIPR2, NLE1, KIF13A, REEP1, LAMP2,
NISCH, RIN1, SH3KBP1, RAB1B, GYPC, PPIA, CD63, PDCD6IP, EHD4, USF2, SLC36A1, TLR8, HRAS, RBMS2, CD274, GPR143, PLIN3, AP1G1, PLD1, MADD, NAPG, NANP, ITGB5, ISG20, STX11,
VPS18, AMPH, TNIK, SRC, RAB5B, RAB28, TLR10, VPS33B, FGD1, NRAS, TLR7, WWP2, CLCN3, ABCA3, CD164, MTMR2, STXBP3, SCAMP1, SYT3, CDC16, PIK3R4, DHRS2, POU2F3, PRKD3, ITGA2,
SEH1L, SH2D3A, CLINT1, VPS72, ARPC2, ULK1, FLCN, MYO5B, EGOT, EPCAM, GRIP1, TTPA, MUC16, RPTOR, RALGDS, SLC38A2, TRIM37, VASN, TBP, PIGR, NEXN, DDIT4, HAX1, TPM3, TPPP,
FLOT1, CALR, NPC1L1, TFEB, SYT1, RAB1A, PRDX2, RLBP1, PFN4, CELSR3, PFN2, MUC4, PFN1, ANXA1, HM13, MAP2K1, SEC13, F2, GFER, MMD, SCARB2, BNIP3, MAPRE1, STK11, MGAM,
FLT3, AXIN1, TFPI, COL18A1, PTPN1
